LCE1F (Homo sapiens): relations recorded in curated interaction databases

LCE1F interacts with ADAMTSL4 (IntAct/BioGRID) [PMID 32296183]; ALPP (IntAct/BioGRID) [PMID 32296183]; CATSPER1 (IntAct/BioGRID) [PMID 32296183]; CHIC2 (IntAct/BioGRID) [PMID 32296183]; CHRD (IntAct/BioGRID) [PMID 32296183]; CRCT1 (IntAct/BioGRID) [PMID 32296183]; CYP21A2 (IntAct/BioGRID) [PMID 32296183]; CYSRT1 (IntAct/BioGRID) [PMID 32296183]; FBLN1 (IntAct/BioGRID) [PMID 32296183]; HOXA1 (IntAct/BioGRID) [PMID 32296183]; IL34 (IntAct/BioGRID) [PMID 32296183]; KRTAP1-1 (IntAct/BioGRID) [PMID 32296183]; KRTAP1-3 (IntAct/BioGRID) [PMID 32296183]; KRTAP10-1 (BioGRID) [PMID 32296183]; KRTAP10-10 (IntAct/BioGRID) [PMID 32296183]; KRTAP10-6 (IntAct/BioGRID) [PMID 32296183]; KRTAP10-7 (IntAct/BioGRID) [PMID 32296183]; KRTAP10-8 (IntAct/BioGRID) [PMID 32296183]; KRTAP10-9 (IntAct/BioGRID) [PMID 32296183]; KRTAP11-1 (IntAct/BioGRID) [PMID 32296183]; KRTAP12-1 (IntAct/BioGRID) [PMID 32296183]; KRTAP12-2 (IntAct/BioGRID) [PMID 32296183]; KRTAP12-3 (IntAct/BioGRID) [PMID 32296183]; KRTAP12-4 (IntAct/BioGRID) [PMID 32296183]; KRTAP2-3 (BioGRID) [PMID 32296183].
LCE1F interacts with KRTAP2-4 (IntAct/BioGRID) [PMID 32296183]; KRTAP3-2 (IntAct/BioGRID) [PMID 32296183]; KRTAP3-3 (IntAct/BioGRID) [PMID 32296183]; KRTAP4-11 (IntAct/BioGRID) [PMID 32296183]; KRTAP4-12 (IntAct/BioGRID) [PMID 32296183]; KRTAP4-4 (IntAct/BioGRID) [PMID 32296183]; KRTAP4-5 (IntAct/BioGRID) [PMID 32296183]; KRTAP5-11 (IntAct/BioGRID) [PMID 32296183]; KRTAP5-2 (IntAct/BioGRID) [PMID 32296183]; KRTAP5-3 (IntAct/BioGRID) [PMID 32296183]; KRTAP5-4 (IntAct/BioGRID) [PMID 32296183]; KRTAP5-6 (IntAct/BioGRID) [PMID 32296183]; KRTAP5-9 (IntAct/BioGRID) [PMID 32296183]; KRTAP6-3 (BioGRID) [PMID 32296183]; KRTAP9-2 (IntAct/BioGRID) [PMID 32296183]; KRTAP9-3 (IntAct/BioGRID) [PMID 32296183]; KRTAP9-8 (IntAct/BioGRID) [PMID 32296183]; LCE1A (IntAct/BioGRID) [PMID 32296183]; LCE1B (IntAct/BioGRID) [PMID 32296183]; LCE1C (IntAct/BioGRID) [PMID 32296183]; LCE1D (IntAct/BioGRID) [PMID 32296183]; LCE1E (IntAct/BioGRID) [PMID 32296183]; LCE2B (IntAct/BioGRID) [PMID 32296183]; LCE2C (IntAct/BioGRID) [PMID 32296183]; LCE2D (IntAct/BioGRID) [PMID 32296183].
LCE1F interacts with LCE3B (IntAct/BioGRID) [PMID 32296183]; LCE5A (IntAct/BioGRID) [PMID 32296183]; MACO1 (IntAct/BioGRID) [PMID 32296183]; MDFI (IntAct/BioGRID) [PMID 32296183]; NBPF19 (BioGRID) [PMID 32296183]; NOTCH2NLA (BioGRID) [PMID 32296183]; NOTCH2NLC (IntAct) [PMID 32296183]; NTAQ1 (IntAct/BioGRID) [PMID 32296183]; OIT3 (IntAct/BioGRID) [PMID 32296183]; OTX1 (IntAct/BioGRID) [PMID 32296183]; PCSK5 (IntAct/BioGRID) [PMID 32296183]; POU4F2 (IntAct/BioGRID) [PMID 32296183]; PSMB1 (IntAct/BioGRID) [PMID 32296183]; RAD54L2 (IntAct/BioGRID) [PMID 32296183]; RGS20 (IntAct/BioGRID) [PMID 32296183]; RNF4 (IntAct/BioGRID) [PMID 32296183]; SLC39A7 (IntAct/BioGRID) [PMID 32296183]; SMCP (IntAct/BioGRID) [PMID 32296183]; SPRY1 (IntAct/BioGRID) [PMID 32296183]; SPRY2 (BioGRID) [PMID 32296183]; SPRY3 (IntAct/BioGRID) [PMID 32296183]; TRIM42 (IntAct/BioGRID) [PMID 32296183]; UBE2I (BioGRID) [PMID 32296183]; VWC2 (IntAct/BioGRID) [PMID 32296183]; WFDC3 (IntAct/BioGRID) [PMID 32296183].